Organism: Mus musculus
Source: TFLink, small- and large-scale evidence (part 2 of 2)

Targets, continued:
Emc10, Laptm4a, Kbtbd6, BC024978, 2310057M21Rik, Gstm4, Brd10, Rps28, Zfp638, Eif3b, Pigm, Heatr6, Tsen54, Zcrb1, Sf3b6, Tsc1, Efcab9, Ssr4, Ubiad1, Sel1l, Ccdc152, Rmdn1, Cfap119, Chrac1, Idi1,
Hnrnpr, Prr14l, Sbf1, Senp3, Zfp446, Ssu72, Dnajb14, Abo, Ppt1, Cc2d1a, Ttc27, Xkr6, Zfp1, Hpf1, Gm20662, Flad1, Brix1, Slc25a20, Ccni, Hnrnpf, Ankfy1, Oscp1, Trim46, Zfp422, Cebpg,
Pla2g5, Tm9sf4, Hmox1, Exoc1, Apbb3, Ubxn8, Ddt, Zbtb24, Wdr55, Slc25a19, Thoc6, Gm6871, Ift172, Lzic, Setmar, Lars2, Aacs, C1d, Acbd6, R3hcc1l, Ocel1, Xpc, Actn3, D2hgdh, Dnajc24,
Sycp2l, Dhrs7b, Nsmce2, Clptm1l, Pcsk7, Zfp420, Zfp169, Hif1an, Tbp, Fancd2, Prmt5, Dynlt1, Rita1, Rab8a, Zdhhc16, Mrps25, Fbxl9, Med11, Tbk1, Drc3, Rnf115, Mat2b, Synj2bp, Pelp1, Rdh13,
Safb, Dnajc19, Phrf1, Cth, Gm28539, Med9, Rnf111, Rps6kb1, Wdr45b, Vpreb1a, Kif2c, Qars1, Tarbp2, Gars1, Actl6a, Uba6, Cct6b, Iqcc, Sptbn1, Mpz, Rars1, Trap1, AU040320, Brwd3, Zfp335,
Acad9, Fam168a, Hjurp, Pex10, Rabl2, Mvk, Zbtb3, Eif5b, Luc7l, Uqcr11, Erlec1, Msantd3, Zrsr2-ps1, Mon1b, Tbc1d5, Cep76, Ctdnep1, Hus1b, Poglut2, Mtbp, Slc9d1, Tysnd1, Coa8, Map2k1, Scrib,
2210418O10Rik, Tcerg1, Ermp1, Nfkb1, Gid4, Tmem65, Ptk2, Uxt, Mettl1, Cdc42bpb, Mrto4, Golga4, Cln3, Ppm1g, Rnf187, 2410002F23Rik, Mrpl21, Mks1, Wdr18, Lonp2, Snx11, Cib1, Nsun4, Bloc1s5, Zfp747l1,
Man2b2, Commd1, Zfp341, Cpsf1, Srebf1, Scand1, Mtx2, Gys1, Wdr76, Ambra1, Polr3d, Clasrp, Dusp18, Fam120b, Dnajb12, Haus3, Nagpa, Arhgap35, Golga3, Odc1, Tmem59, Cr1l, Fbxl14, Rnf11, Setd6,
Mtln, Lclat1, Tmem38a, Mien1, Lamtor5, Tsc2, Selenos, Slc39a6, Zfp354c, Prkab2, Osgep, Herc4, Nagk, Snx29, B4galt7, Psmb6, Mrps7, Cnot4, Nudt9, Vps26b, Tmco1, Hspg2, Ubxn1, Nfs1, Pcyt1a,
Phf20l1, Cnot12, Ciao3, Kpna2, Cenpn, Lta4h, Fibp, Ncaph2, Cetn3, Hacd3, Uggt2, Rps6kc1, Nhlrc3, Nudt19, Pex14, Ppp1r11, Rnf20, Bod1, Tbc1d23, Slc16a13, Atp5mc1, Shpk, Pet100, Pde12, Bms1,
Rad50, Nuf2, Exosc9, Taok1, Cited2, Rplp0, Endov, Fam114a2, Krit1, Tmem256, Rrp12, Sfi1, Nol8, Efcab14, Trip12, Pms2, Nat8f1, Rab2b, Brd2, Sys1, Rpl29, Rad52, Pgap3, Vcpkmt, Gne,
Prss48, Ddx18, Limk2, Zbed6, Vma12, E2f2, Trmo, Ddx19b, Ctnnd1, Mphosph10, Srp19, Klhl12, Rpl4, Pik3r1, Naa12, Tbrg4, Kbtbd4, Mrpl20, Drosha, Pnpla8, Lin54, Mcf2l, Txnip, Rnf185, Gss,
Slc36a1, Stxbp4, Mrpl52, Mapkapk5, Saysd1, Cops8, Trim41, Tprn, Akr7a5, Gba1, Xpo5, Ncapg2, Plod3, Thap1, Ints1, Smim30, Rragc, Rad54l2, Cyb561d1, Fbxo45, Nsun5, 2210016L21Rik, Rnft1, Maip1, Ccdc87,
Gm21738, Abitram, Pdcd2l, Nelfa, Ppp1r3e, Tbc1d13, Slc26a11, Commd4, Zfp646, Rpain, Necap2, Zfp994, Exosc2, Hddc3, Hexd, Mgst3, Fcer1g, Dxo, Eya3, Nup54, Cwc22, Cyb5d2, Crbn, Lsm2, Gcc1,
Rtn4ip1, Troap, Dpy30, Atp5mc2, H2ax, Wdr3, Sec24c, Gpsm3, Il1r2, Nup214, Fam216a, Naxe, Ankrd13c, Tmem216, Snrpg, Pfkfb4, Rfc3, Rint1, Fpgs, 9430015G10Rik, Tmed2, Zpbp2, Slc61a1, Fam149b, Qrsl1,
Psph, Txndc9, Xab2, Map2k7, Osbp, Ppp1r12c, Heatr1, Tchp, Clcn3, Gm12258, Atp6v1f, Ccdc191, Rap2a, Lbhd1, Jagn1, Ndufaf3, Lrr1, Ddx47, Prdm9, Rplp2, Hic2, Stoml2, Polr2k, Polr2g, Zup1,
Hipk1, Cd164, Hmgn1, Rtraf, Ssna1, Gdap2, Rassf7, Sacm1l, Dolk, Asb6, Rexo2, Hdhd3, Zfpl1, St3gal3, Pdhb, Pam16, Zbtb45, Arf4, Elp3, Isg20l2, Mrm2, Cops5, Snx12, Gga1, Gga2,
Znhit1, Ddx10, Acp2, Slc38a6, Exoc2, Zfp84, Shank3, Kctd10, Pfdn6, Rbks, Gfm2, Isy1, Nr1d1, Grk5, Mrnip, Chmp6, Desi1, Lamtor1, Ssbp1, Psap, Comt, Gatd3a, Rad17, Tpr, Gm20517,
Tmem19, Mtcp1, Pigh, Zkscan5, Stk4, Mapkbp1, Bahcc1, Bola1, Ston1, Naxd, U2af1, Osbpl7, Nfya, Nkiras1, Srfbp1, Arpc1a, Tom1l1, Zfp688, Gm49486, Impact, Gps1, Dnajc27, Smu1, Arsa, Mrpl15,
Orc4, Pigo, Tyw2, Trmt11, Mrpl40, Lrriq1, Bloc1s1, Mroh1, Fads6, Snrpc, Ubp1, Rabgap1, Mcrs1, Prrc2a, Cdk13, Stard3, Mlph, Iqck, Rnf7, Dis3l2, Dcaf1, Urod, Iscu, Cntrob, Zdhhc24,
Smim33, Ift70a1, Mcm8, Ndufb8, Sdhaf3, Uqcrfs1, Ftsj3, Wdsub1, Tsr2, Dpp9, Kri1, Fbxo42, Tcf25, Rnf181, Cep295, Lrrc41, 4930558K02Rik, Dcakd, Pcnx4, Slx4, Polb, Rnf14, Supt7l, Styxl1, Mxd4,
Aagab, Hmgxb4, Tut1, Romo1, Zfp524, Gale, Tcp1, Pip4k2c, Rpl28, Inpp5b, Tmem203, Pard3, Bud23, Zbtb41, Agbl5, Tmem223, Ubl4a, Slc30a5, Rad1, Rpl11, Fam3a, Tab1, Tmem184c, Tmpo, Nop58,
Uqcrc1, Tvp23b, Babam2, Tax1bp3, Alg2, Mrpl11, Cenpt, Zbtb5, Mutyh, Xndc1, Gbf1, Tcea2, Ttc5, Cep78, Pop7, Trappc11, Cog2, Zfp58, Gm10720, Ubr4, Ankle2, Cenpx, Ttc8, Ptov1, Psmb2,
Pex26, Mrpl9, Pdcd11, Eif4e, Sfr1, Lrguk, Ilf3, Chid1, Zfp597, Ndufs1, Lrpprc, Sec22b, Bap1, Mdp1, Dnajc11, Mrs2, Fcf1, Cdk8, Tbce, Kars1, Slc50a1, Rnf114, Zfp1004, Tmem14c, Ythdf2,
Nusap1, Dmac1, Depdc1a, Derl2, Dtd1, Vcf2, Ndufb10, Mrpl16, Golt1b, Rbm12, Frs2, Poln, Gm5447, Akap11, Ogdh, Kbtbd12, Ddb1, Nelfe, Map2k4, Chek1, Atg9a, Tex9, Pitpnb, Zbtb11, Ankib1,
Atg13, Hepacam2, Inpp5k, Rpusd4, Topaz1, Cbx5, Atf7, Haghl, Cdc16, Mff, Alkbh4, Pld3, Snw1, Pdhx, Vps39, Ubap2, Phactr4, Atrip, Pcbp1, Zhx3, Gtf2e1, Fiz1, Paics, Gorasp2, Eid2,
Pot1a, Fam8a1, Nol6, Atp5me, Rpl22l1, Pon3, Irf8, Vps26c, Gins2, Brap, Cyp4f13, Zfp961, Nupr2, Rbm5, Rnasek, Stk36, Ahi1, Zc3hc1, Ndufa1, Rpl10, Ankhd1, Mettl4, Tssk6, Daglb, Smim11,
Nup42, Mettl5, Prmt2, Mtmr2, Sucla2, Ankrd16, Spag5, Tctn1, Inpp5e, Wfdc15a, Naa40, Cmpk1, Kif7, Pwp2, Zmynd19, Glmn, Ebna1bp2, Ap5s1, Pik3r2, Alyref, Cpt2, Arpc3, Gtf3c1, Engase, Ndufaf5,
Nkap, Gnao1, Rnf168, Mrps17, Napa, Slc35f6, Sec13, Gm14401, Suclg1, Rfk, Derl1, Usp30, Mrps15, Pum2, Clhc1, Mrps18a, Zfp763, Smn1, Fus, Smarcad1, Cox4i1, Timm50, Zfp995, Guf1, Zfp207,
Azin1, Appl1, Commd7, Rpusd1, Calm3, Micu1, Ift27, Stx12, Klhl24, Eif3l, Cct8, Nkiras2, Arhgap12, Ndufb2, E2f4, Ptpn3, Aar2, Me2, Rab3gap2, Cnppd1, Khsrp, Bloc1s4, Cpne1, Mrpl17, Tacc3,
Map3k7, Grn, Mdh2, Pnpla7, Kdm4d, Stx16, Rbm33, Tmx1, Coq6, Kifbp, Erlin2, Usp45, Rabl3, Vps52, Slc25a46, Scfd2, Knop1, Pramel12, Eif4a2, Rad51d, Abcc10, Skic8, B4galt3, Ice2, Pik3ca,
Vps4b, Cox17, Riox2, Pak1ip1, Rnft2, Dnaja2, Eml6, Bag1, Nfkbil1, Wdr41, Tor1a, Efcab7, Dnttip2, Tm4sf5, Timm22, Mms22l, Teddm2, Dnaaf11, Mbd5, Atg4b, Ddx41, Washc5, Slc35e3, Fbxo22, Micu2,
Prdm4, Parl, Tmem234, Haus5, Zfp322a, Cct7, Magohb, Shoc2, Tatdn1, Hspe1, Srd5a1, Dmac2, Hmgcll1, Mtmr10, Nedd8, S100pbp, Swsap1, Dhx37, Tpm1, Tmx3, Gm28036, Pex16, Slc25a16, Rnf6, Med1,
Nbeal1, Rfng, Pnpo, Smg7, Gabarap, Vps53, Tmem214, Ddx25, Dbnl, Bivm, Rps6, Fancc, Zfp12, Blmh, Xrn2, Rpl30, Nploc4, Selenot, Ago3, 4933424G06Rik, Det1, Tcta, Msl2, Cutc, Ctu2,
Mad2l1, Tm9sf3, Hspa14, Adpgk, Pkig, Dpp7, Zfp595, Rpl37a, Slc35f5, Pgls, Wdr81, Bicd1, Prr15l, Ndrg3, Ube2f, Zfp62, Rpusd2, Chmp4b, Atp6v0b, Edc4, Mrpl36, Mrps12, Sugt1, Nat8f4, Cbarp,
Prss38, Katnb1, Bax, Hyou1, Noc2l, Prpf38b, Kif3a, Mycbp2, Atg5, Arfgef2, Thop1, Kat8, Cnot11, Tmem186, Myo1d, Bin3, Hectd3, Eif2b4, B3gat3, Rnpep, Prpf18, Plscr3, Smndc1, Polr3c, Sfpq,
Zfp408, Thumpd3, Ptges3l, Mapre2, Sec61g, Zfp760, Fam110a, Alg8, Pdcl, Camk2d, Ankle1, BC025920, Zfp267, Phospho2, Wwp2, Mpv17, Spring1, Brf2, Polr3b, Crcp, Airim, Hcfc1r1, Nme6, Cwc25, Arpc5l,
Cdadc1, Tubgcp5, Tsen2, Iqgap1, Nek1, Vps37b, Ablim1, Rragb, Ctns, Ttc32, Hus1, H2az1, Pla2g2c, Mettl21a, Erp44, Cnot10, D630036H23Rik, Dhodh, Tspyl1, Thoc1, Nit1, Pdzd11, Stx4a, Cox19, Sdhb,
Polr2m, Ess2, Zfp770, Mterf4, Rwdd2a, Itgad, Btf3, Chmp3, Prpf39, Ube2i, Nop56, Sugp2, Cenpu, Mrps18c, Rbbp9, Mocs2, Otud7b, Spout1, Rab18, Fbxw9, Slc20a1, Chfr, Zfp407, Fem1b, Asb3,
Vps51, Ddx21, Imp4, Mrgbp, Dynlt2b, Hars1, Mmadhc, Gmcl1, Rab23, Ncoa4, Papolg, Dctn2, Mfap1b, Mcat, Fnta, Setdb2, Cinp, Gipc1, Ndufaf2, Agk, Nubpl, Mettl28, Zzef1, 4930447C04Rik, Zfp790,
Scamp2, Bcs1l, Morn1, Tmem97, Eif2a, Dnajc8, Grk4, Xrn1, Ercc2, Pnn, Vdac2, Lysmd1, Tnks, Chac2, Map1lc3b, Napb, Ube2g2, Ppil3, Bcas2, Zscan21, Polr3f, Dnajb9, Fktn, Cep95, Cmss1,
Rdh5, Adam17, 2310033P09Rik, Trabd, Nufip2, Uvrag, Tusc2, Uqcc2, Zfp263, Mrpl18, Dus4l, Dera, Cog3, Tox2, Ormdl1, Tbc1d10a, Adsl, Naa16, Yju2, Med24, Vamp4, Ddx52, Pask, Hcfc2, Nup88,
Zbtb43, Zfp82, Phb2, Gnl2, Pradc1, Gm28778, Atic, Ndufs2, Krr1, Plekhm3, Ubr1, Cherp, Pabir1, Cpq, Tmem129, Psmc5, Tfpt, Nolc1, Zfp947, Iars1, Mta3, Tmem237, Casp2, Ssrp1, Xrcc1,
Zfp623, Fam32a, Drg2, Imp3, Orc2, Mfsd11, Brpf1, Znhit3, Akap10, Got2, Rbm7, Vac14, Phb1, G6pc3, Spsb3, Slc7a6os, Rpusd3, Kif20a, Mrpl39, Ppp4c, Nudt6, Recql5, Tefm, Cox11, Oser1,
2010315B03Rik, Ndel1, Xtbd1, Fam229b, Bola3, Timm23, Sf3b4, Kif13b, Trp53rka, Prmt7, Gmpr2, Anapc10, Slx9, Zfp114, Spty2d1, Tmem68, Melk, Hoxc13, Ip6k1, Abhd4, Pnkp, Zfp830, Aamp, Iftap, Rps3,
Wdr83, Psenen, Rnf121, Hmmr, Cnst, Pik3c2a, Gm20521, D1Pas1, Xrra1, Ddx23, Tgds, Pigt, Zfp280b, Prpf4b, Nt5c, Necap1, Arf5, Brd8, Fchsd1, Med20, Fam204a, Mvb12a, Dda1, Psmf1, Commd2,
Ahsa1, Oard1, Caap1, Calu, Sugct, Purb, Guk1, Ric8a, Noc3l, Slc35a4, Gemin6, Brms1, Sil1, Mmut, Zc3h15, Actn2, Rplp1, Vstm5, Rfc4, Nme7, Fuca2, Atl1, 6430548M08Rik, Snrpe, Cit,
Rpf1, Phf5a, Stt3a, Yipf2, Commd1b, Zfp738, Abt1, Fam174c, Prpf8, Dnajc30, Champ1, Klhdc8b, Zfp953, Mims1, Nme5, Vps9d1, Nmt1, Trmt10c, Klhdc4, Akap8, Rps4x, Myl6, Rhoa, Rbak, Atg4c,
Eef1akmt3, Slmap, Ogfod3, 4933427D14Rik, Hnrnpul2, Dscc1, Bloc1s6, Gtf3c6, Zbtb26, Cdc26, Polr2e, Tubg2, Ndc1, Ncbp3, Cdkl3, Rack1, Emc8, Psmd13, Mrpl37, Dnajb11, Tbc1d17, Ssr2, Bin2, Cops7b, Gemin7,
Wsb1, Usp48, Unc50, Rps27a, Lias, Pomgnt2, Ube3b, Chtf18, Kat2a, Asph, Zpr1, Spryd4, Zfp367, Nt5el, Canx, Ccndbp1, Nvl, Rnf141, Klhl20, Mmachc, Lig4, Rnf123, Rab11b, Glul, Evc2,
Cnot1, Kbtbd2, Ndufs6, Dpy19l3, Ndufaf4, Asl, Mtmr14, Ap1m1, Afg2a, 2700049A03Rik, Faf1, Mcoln1, Tbc1d19, Bfar, Tpp1, Ints12, Ube2d2a, Bbs4, Fam184a, Acd, Apeh, Def8, Hormad2, Gm28043, Leo1,
Pgbd1, Stn1, Epo, Atraid, Nip7, Mapk8ip2, Klhl18, Med4, Gnb2, Zfp950, Zfyve27, Fnip2, Gatc, Hps3, Efl1, Rbm17, Ints2, Tmem220, Btbd8, Cyren, Dnajc17, Rbck1, Cacybp, Mrpl30, Marchf8,
Fndc11, Cisd1, Nufip1, Mtg1, Trappc1, Atp6v0a1, Cep89, AU041133, Nop14, Ncdn, Ufm1, Sc5d, Zbtb6, Gnpda2, Slc4a1ap, Tor1b, Tle4, Knl1, Gabpb2, Lins1, Ccdc167, Anapc11, Pithd1, Eloa, Elmod2,
Mdh1, Adprm, Ankrd17, Gabpa, Gosr1, Golim4, Ppp1r12b, Swi5, Fubp3, Dnai7, Dot1l, Slc25a42, Ro60, Ropn1l, Trmt1l, Kdm8, Ccdc146, Glb1l, Pcmtd1, Cbll1, Nptn, Dhx8, Arpc2, Ndufaf7, Zfp975,
Pdss2, Hint3, Toe1, Vma22, G3bp1, Mogs, Paxbp1, Ilk, Taf9, Gosr2, Eefsec, Cdkl2, Tmem69, Nol9, Snrnp35, Oxnad1, Golph3l, Tbc1d14, Gfus, Chchd2, Nemf, Npc2, Trim9, Zc3h13, Srsf5,
2310022A10Rik, Pno1, Cnpy2, Arel1, Tmbim6, Scamp4, Gsto2, Rnf214, Abhd13, Rgs14, Gdpgp1, Eif4g1, Exosc4, Gtf2h3, Mitd1, Cep83, Ift56, 2810408A11Rik, 1700064H15Rik, Pepd, Ttll5, Ube2b, Ikzf5, Nfyc, Josd2,
Lrrc40, Ociad1, Eif5a, Tm9sf2, Zfp239, Pcnp, Wbp1l, Dcaf11, Mettl9, Slc25a32, Ptrh2, Sec23b, Zfp708, Ldah, Srrd, Tbc1d22a, Mbtps2, Sft2d1, Asb15, Ranbp3, Slc25a53, Tmeff2, Tmem106b, Zfp148, Arpc4,
Rpl37, Tyw1, Zfp629, Lztr1, Mtmr9, Cryz, Usp31, Pgs1, Polr1b, Krtcap2, Fam227b, Fbxl2, Lrrc24, Ska3, Slc25a31, Tars1, Xntrpc, Plk4, Rbbp5, Acy1, Smg9, Ubxn10, Scg5, Nek4, Fbxo33,
Nxf1, Gpx1, Cuta, Hsf1, Fam98a, Gle1, Gpalpp1, Dzip3, Tmem106c, Ik, Eif4a1, Kmt5a, Ncbp2as2, Cdk20, Tor1aip1, Rasa1, Nsun3, Hnrnpm, Samm50, Fmc1, Mettl14, Gpatch2l, Tbccd1, Gm28044, Gcdh,
Exd2, Dcph1, Atp6v0d1, Sfswap, Aatf, Cyb5d1, Zfp825, Mindy3, Zfp558, Cryzl2, Prpf4, Zfp617, Zdhhc4, Faap100, Zfp213, Mmaa, Sack1g, Eef1akmt1, Rps2, Dctn1, Sppl3, Ndufaf1, Aldh3a2, Focad, Erich1,
Thyn1, Lin7c, Htatsf1, Cct5, Snip1, Dazap1, Zkscan14, Exosc3, Ikbkg, Iqch, Med27, Kctd5, Zfp277, Cox6b1, Shcbp1, Mapkap1, Rps20, Mthfr, Nipa2, Supt5, Bccip, Cep72, Atp5mj, Rabggta, Arl8b,
Gstcd, Surf1, Clcc1, Hdlbp, Phf7, Txndc11, Atp5mk, Rrp8, Ccdc163, Lysmd4, Agl, Gata3un, Skp1, Ube2g1, Eogt, Pstk, Rpl7l1, Zfp933, Rnf25, Tti1, Zfp54, Uqcc6, Mettl15, Ubqln1, Ruvbl1,
Pus3, Stmn1, Tmem230, Caml, Mknk1, Nde1, Ss18l2, 2810021J22Rik, Mrpl12, Tut7, Pdrg1, Ptdss2, Cenpe, Etf1, Dcaf7, Cpap, Appl2, Rbm42, Mphosph9, Zfp458, Tecpr2, Top3b, Ufl1, Armcx5, Gtpbp3,
Gnpda1, Minpp1, Gar1, Ctu1, Rps19, Mrpl44, Ppp1r3c, Csnk2a1, Mttp, Seh1l, Zfp712, Zfp764, Ndufc2, Apmap, Rad54b, Hemk1, Tvp23a, Lims1, Ddx11, Hemk2, Yipf1, Rbsn, Map9, Scyl2, Khdrbs1,
Slc25a36, Banf1, Zfp93, Gmnn, Trub1, Rpsa, Selenof, Taok3, Slc66a1, Tbc1d15, Mrpl38, Sap30l, Prpf31, Apex1, Uba5, Utp20, Pacrgl, Zfp839, Serinc1, Pold2, Ctnnbl1, Pdss1, Psmd9, Atp6v1g2, Gaa,
Tti2, Coq4, Scamp5, Ppp6r3, Las1l, Ddx54, Nudt5, Cdiptos, Pigc, Haus2, Pigs, Stag3, Nol10, Zfp26, Rlf, Zc3h3, Lyrm2, Nup37, Dennd6a, Poll, Usp8, Paf1, Serinc3, Zbtb7a, Zfand3,
Srsf4, Vcpip1, Adat3, Mrps31, Mob2, Cog4, Yipf5, Gde1, Zfp658, Vti1a, Uspl1, Aak1, Ciart, Poglut1, Supt4a, Snrpa1, Rrp1b, Blm, Ncbp1, Nthl1, Zfp119b, Cluh, Uqcc3, Mrpl46, Mrps34,
Lrrc61, Zfp513, Prkrip1, Vmp1, Aco2, Esf1, Catspere2, Erh, Mrpl49, Pnpt1, Ift81, Zdhhc18, Afdn, Dbr1, Cebpz, Rfc1, Hspbp1, Nubp1, Slc5a6, Ddx55, Ift22, Morn4, Mlh3, Mtfr2, Chkb,
Zmym4, Med7, Hira, Supv3l1, Zc3h18, Maf1, Scnm1, Bcl2l1, Mterf3, Clk1, Idh1, Bet1, Gtf2h4, Rnf13, Rnaseh1, Ccna2, Alkbh6, Gm10722, Ap5z1, Tanc1, B3galt4, Pou6f1, Samhd1, Polr2f, Zc3h10,
Eloc, Hltf, Nfu1, Zfp963, Gm10699, Prmt9, Laptm4b, Mettl18, Sec31b, Grcc10, B230217C12Rik, Yy1, Etfrf1, Pfdn1, Tubb4b, Wdr35, Hp1bp3, Lancl2, Exoc3, Lsm3, Agtpbp1, Dhx35, Pole, Pycr2, Dync1li1,
Myg1, Fsip1, Ccnl2, Ttc39b, Slc44a3, Stk11ip, Clta, Rad51ap1, Tube1, Rnpc3, Mvb12b, Myo19, Cox6a1, Dtymk, Cdkal1, Mcts2, Cdca5, Slc35h1, Zbtb9, Txnl4b, Lig3, Mrps35, Cyp20a1, Hnrnpk, Tomm22,
Fcsk, Sirt4, Prpf40a, Izumo1, Psen1, Usp16, Cog5, Zdhhc3, Csnk1a1, Anapc1, Tnpo2, Mfsd1, Cpsf3, Prpsap1, Zfp35, Dctn3, Taz, Zpbp, Rab32, Lin37, Sdr42e1, Ammecr1l, Tufm, Ugp2, Ecsit,
Lamp1, Scamp3, Hspa9, Isca2, Rcc1, Kin, Vamp1, Rchy1, Aftph, Cox10, Mfap3, Zfp653, Atp2b4, Exoc8, Mbtd1, Pars2, Zfp518a, Man2c1, Bnip1, Cfap20, Aimp1, 1700102P08Rik, Dvl3, Coil, Paxx,
Ncaph, Ddx39b, Crlf3, Uchl3, Zkscan3, Gnai3, Rpl26, Ndufs3, Kpnb1, Rps26, Vps25, Abraxas1, Prrg2, Cep63, Ranbp1, Egf, Fbxo31, Mplkip, Akr1a1, Tma16, Mnat1, Mre11a, Atg4d, Cenpp, Cdca8,
Aimp2, Depdc1b, Gm5113, Ift54, Pih1d2, Ccdc78, Wdr31, Ppp1cb, Pgam5, Rgl2, Nucleolin, Gm43720, Pmpcb, Ezh1, Mrpl22, Slc15a4, Mecr, Rtcb, Lsg1, Rps5, Slc9a8, Rps18, Cdin1, Orai2, Tbpl1,
Bag5, Mettl2, Tcaim, Samtor, Maskbp3, Wdr36, Arfip2, Zfp414, Spmip7, Gtpbp10, Timm8a2, Aplf, Zfp866, Edrf1, Commd6, Fkbp1a, Ipo8, Cyb561, Ptcd3, Pfdn2, Ankef1, Sra1, Abraxas2, Zfp747, Ing2,
Wdr83os, Orc5, Ramacl, Triap1, Armc6, Srrt, Cbr4, Pex6, Tmem260, Blzf1, Haspin, Hvcn1, Zmiz2, Ggps1, Orc3, Lypla2, Shc1, Arhgdia, Tfb2m, Spns1, Nmbr, Mospd3, Senp7, Poc1a, Lrrc51,
Dynlt5, Mrps10, Rundc1, Pus10, Rbm39, Pgam1, Stim2, Fzd3, Ercc6, Zfp346, Cwc15, Mrpl43, Eef1akmt2, Psma2, Sap30bp, Mga, Ssmem1, Gpn3, Eif3d, Rpl27a, Cap1, Bpnt1, Pfas, Spata17, Brf1,
Mbip, Copg1, Letmd1, Mlycd, Rubcn, Golga5, Zfp141, Rft1, Pfdn5, Ptprs, Ecd, Chmp2b, Tatdn3, Bphl, Gan, Mettl26, Zbtb14, Golga7, Zfp719, Zfp551, Tsacc, Kctd2, Rps7, Fam98b, Ebag9,
Pafah1b1, Il34, Ak6, Kat6b, Sgsh, Bltp1, Tob2, Snupn, Cul7, Mtfmt, Shmt1, Vps45, Gcn1, Mrpl57, Zfp383, Relch, Rsad1, Snrpd3, Med16, C2cd5, Trappc2b, Atp6v1d, Fkbp6, Plgrkt, Prickle4,
Sec14l1, Sdad1, Tmem168, Mrps2, Nsmce3, Eif2s1, Sptssa, Zfp365, Babam1, Txn2, Tmem41b, Slc38a7, Sycp3, Arrdc4, Cops9, Zfp759, Ppp4r3b, Noc4l, Clcn2, Mastl, Vps41, Mbd3, Kxd1, Ccnk, Psmd6,
Ttc1, Nif3l1, Vps28, Ndufs7, Lsm6, Dbp, Ndufab1, Rer1, Yme1l1, Papss1, Trim35, Thumpd2, Zfp768, Pla2g15, Cep162, Dhx33, Spata31e2, Cpox, Pdcd6, Gmfb, Rmdn3

Transcription factor: Kansl1 (KAT8 regulatory NSL complex subunit 1)
